Organism: Homo sapiens
Source: Harmonizome dataset DISEASES Text-mining Gene-Disease Association Evidence Scores
Set type: disease
Association: gene-disease associations from automated text-mining of biomedical literature
Measurement: association by text-mining

Genes (57):
NAT2 CYP2E1 B3GAT2 ENAM CYP2C9 CYP2D7 CYP2D6 GOT1 GOT2 CYP1A2 ABCC11 SNRNP40 ADGRL4 IFNL3 ALPG ALPP ALPL CYP21A2 F2 GGT1 RAET1E SLC35A2 HVCN1 CFAP74 GSTT1
GSTT4 GSTM1 CYP2C19 HOXA1 SEPSECS CYP3A4 CDIPT SLC25A16 TNFRSF21 MCRIP2 AHR GSS MARS1 SORD CCL19 UGT1A3 CYP2A6 UGT1A5 NAAA UMOD FECH NR1I2 ABCB11 ABCC2 TPMT
ALB HLA-DRB4 ABCB4 IFNB1 HLA-DRB5 MGMT C4A

Gene set: drug-induced hepatitis
